Organism: Candida tropicalis MYA-3404
Source: Gene Ontology annotations
Aspect: biological process
Evidence codes: IEA electronic annotation

Genes annotated directly (1):
- CTRG_01132 (uncharacterized protein): acts upstream of or within, IEA

Further genes annotated to more specific terms (1):
- TRR1 (thioredoxin-disulfide reductase)

GO term: cellular response to superoxide
Any process that results in a change in state or activity of a cell (in terms of movement, secretion, enzyme production, gene expression, etc.) as a result of a superoxide stimulus. Superoxide is the anion, oxygen-, formed by addition of one electron to dioxygen (O2) or any compound containing the superoxide anion.
Identifier: GO:0071451
Parent terms: is a response to superoxide; is a cellular response to oxygen radical
Child terms with annotated genes: removal of superoxide radicals (1)
